Organism: Homo sapiens
Source: Enrichr library Rare Diseases GeneRIF ARCHS4 Predictions
Set type: genes associated with a disease
Resource: https://www.ncbi.nlm.nih.gov/gene/about-generif

Genes (200):
ACLY, ACTG1, ACTN4, ACVRL1, ADAM9, ADAMTS7, ADCY6, ADGRA3, ADGRL2, AHCY, AJUBA, ALDH18A1, AMOTL1, ANXA2, AQP8, ARHGAP29, ATP5F1B, ATP8B1, BCAR3, CALU, CANX, CAPN2, CAPRIN1, CAV1, CCND1,
CCT3, CCT5, CCT6A, CCT7, CD276, CDC23, CDC6, CDH2, CEACAM5, CKAP5, CLIC4, CNN3, CNOT12, COL4A2, COL4A5, COL5A2, CRIM1, CSE1L, CTNNA1, CTNNAL1, CTNNB1, CTNND1, CTPS1, CYFIP1, DAG1,
DCHS1, DDB1, DDOST, DHX9, DOCK1, DSG2, ECSCR, EFEMP1, EFNB2, EIF4G1, EIF4G2, EIF5A, ENO1, EPHA2, EPHB4, EXT2, F2RL1, FAF2, FBLIM1, FERMT2, FLNB, FSCN1, FSTL1, FZD1, FZD6,
G3BP1, GANAB, GNG12, GOLM1, GPR15LG, GPX8, HACD3, HDLBP, HEPH, HMGA2, HNRNPA1, HNRNPC, HNRNPK, HSPD1, HYAL2, IARS2, ICMT, IPO5, IPO7, ITGB1, JAG1, JPT2, KDELR2, KIF5B, KIRREL1,
KRT20, LAMB1, LAMC1, LGALS4, LIMA1, LMNB2, LRRC59, LYPD8, MACROH2A2, MAGED2, MARVELD1, MCAM, MCM4, MDFI, MDK, MLEC, MPZL1, MS4A12, MYH10, MYO1B, MYO1C, MYO1D, MYOF, NONO, NR2F2,
NXPE1, NXPE4, NYNRIN, PARVA, PDIA3, PDIA4, PDIA6, PGAM1, PHB1, PIGR, PIP5K1A, PKM, PLS3, PPIA, PRKDC, PRMT5, PRSS23, PSMD2, PTGFRN, PTK7, PTPRF, PTPRK, PTTG1IP, PVR, PXDN,
RAI14, RCN1, RHOC, RPN1, RRM1, SAE1, SEC61A1, SEPTIN10, SEPTIN11, SEPTIN2, SERPINH1, SH3PXD2B, SHC1, SHROOM3, SIGMAR1, SLC25A24, SLC25A3, SLC26A3, SLC9A2, SPARC, SRSF1, STIP1, TANC1, TBX18, TEAD1,
TEAD2, TENM3, TGFB2, TINAGL1, TJP1, TM9SF3, TMED2, TNFRSF10B, TNFRSF12A, TNPO1, TPM4, TPX2, TSPAN15, TUBA1B, TUBB, TUBB6, TWF1, UBA1, VCL, VCP, WIF1, XRCC6, YAP1, YES1, YME1L1

Set: Zechi Ceide syndrome
